# cfa-miR-8842

Organism: Canis lupus familiaris
Source: miRDB v6.0
Method: targets predicted by MirTarget, scored from 50 to 100; a score above 80 is most likely real

Predicted targets, score 80 to 90 (34):
ARB2A LOC610164 SLA2 TRIM8 AKAP11 RAB2B PDZD8 ZNF287 MGLL LPCAT3 ANKRD54 OXR1 CABP7 RPL7L1 BMAL2 NEBL LOC106558999 C3H15orf40 NMNAT2 ADAMTS17 CCDC78 LOC479708 TRIM44 INVS KIAA1210
KDELR2 CEP85L FANCL JAG1 FAM229A NINJ2 ADAMTS5 SESN3 STRA6L

Predicted targets, score 90 to 100 (7):
- STK4 (serine/threonine kinase 4)
- RIC8A (RIC8 guanine nucleotide exchange factor A)
- KCTD4 (potassium channel tetramerization domain containing 4)
- EHF (ETS homologous factor)
- RAB4A (RAB4A, member RAS oncogene family)
- GABRR1 (gamma-aminobutyric acid type A receptor subunit rho1)
- TMEM263 (transmembrane protein 263)

Transcript models since retired from RefSeq, score 80 or more (79):
XM_003639750, XM_005618840, XM_005619468, XM_005619469, XM_005619470, XM_005619479, XM_005619549, XM_005620083, XM_005620084, XM_005621743, XM_005622909, XM_005622910, XM_005622911, XM_005624327, XM_005625383, XM_005625384, XM_005626394, XM_005626395, XM_005626846, XM_005626847, XM_005627027, XM_005629215, XM_005629216, XM_005629217, XM_005629218,
XM_005631118, XM_005632075, XM_005636665, XM_014106675, XM_014106676, XM_014106677, XM_014107082, XM_014107083, XM_014107084, XM_014107085, XM_014107086, XM_014107087, XM_014107088, XM_014107089, XM_014107090, XM_014107091, XM_014107092, XM_014107093, XM_014108646, XM_014108706, XM_014110156, XM_014110647, XM_014110648, XM_014110649, XM_014110650,
XM_014110651, XM_014110652, XM_014110860, XM_014111987, XM_014111988, XM_014111989, XM_014111991, XM_014111992, XM_014111993, XM_014112382, XM_014113171, XM_014113173, XM_014113708, XM_014114728, XM_014115125, XM_014115480, XM_014115481, XM_014116466, XM_014117305, XM_014117306, XM_014117657, XM_014117719, XM_014119544, XM_014122557, XM_538883,
XM_542575, XM_544061, XM_850778, XM_851590
